# glycogen storage disease

Organism: Caenorhabditis elegans
Source: Alliance of Genome Resources disease annotations
Evidence codes: IEA electronic annotation; IMP mutant phenotype

A glycogen metabolism disorder that has material basis in enzymes deficiencies necessary in the processing of glycogen synthesis or breakdown within muscles, liver, and other cell types.

Associated genes (10):
- gsy-1 (Glycogen): implicated via orthology, IEA based on GYS2 (Hsa)
- pfk-1.2 (ATP-dependent 6-phosphofructokinase 2): implicated via orthology, IEA based on PFK1 (Sce), PFK2 (Sce)
- R09B5.11 (Facilitated glucose transporter homolog): implicated via orthology, IEA based on SLC2A2 (Hsa)
- phkg-1 (Protein kinase domain-containing protein;phosphorylase kinase): implicated via orthology, IEA based on PHKG2 (Hsa), Phkg2 (Rno)
- aakg-1 (CBS domain-containing protein): implicated via orthology, IEA based on PRKAG2 (Hsa)
- gyg-2 (glycogenin glucosyltransferase): implicated via orthology, IEA based on GYG1 (Hsa)
- fdgt-1 (Facilitated glucose transporter protein 1): implicated via orthology, IEA based on SLC2A2 (Hsa)
- pfk-1.1 (ATP-dependent 6-phosphofructokinase 1): implicated via orthology, IEA based on PFK1 (Sce), PFK2 (Sce)
- phka-1 (Phosphorylase b kinase regulatory subunit;putative phosphorylase b kinase regulatory subunit alpha): implicated via orthology, IEA based on PHKA1 (Hsa), PHKA2 (Hsa)
- pygl-1 (Alpha-1,4 glucan phosphorylase): implicated, IMP PMID:35053361 | implicated via orthology, IEA based on PYGL (Hsa)

Further genes annotated to more specific terms (17):
- gyg-1 (Glycogenin-1)
- T04A8.7 (1,4-alpha-glucan branching enzyme)
- C42C1.19 (MFS domain-containing protein;Major facilitator superfamily (MFS) profile domain-containing protein)
- aagr-2 (P-type domain-containing protein)
- aakg-3 (CBS domain-containing protein)
- hif-1 (Hypoxia-inducible factor 1;PAS domain-containing protein)
- ldh-1 (L-lactate dehydrogenase)
- lmp-2 (Lysosome-associated membrane glycoprotein 5)
- aldo-1 (Fructose-bisphosphate aldolase 1)
- aagr-1 (P-type domain-containing protein)
- pgm-1 (phosphoglucomutase (alpha-D-glucose-1,6-bisphosphate-dependent))
- agl-1 (Glycogen debranching enzyme)
- lmp-1 (LAMP family protein lmp-1)
- F47B8.10 (Major facilitator superfamily (MFS) profile domain-containing protein)
- aakg-2 (CBS domain-containing protein)
- enol-1 (Enolase)
- phkb-1 (Phosphorylase b kinase regulatory subunit)

Identifier: DOID:2747
Synonyms: glycogenoses; glycogenosis; glycogen storage diseases
Parent terms: is a glycogen metabolism disorder
Child terms with annotated genes: Danon disease (2); glycogen storage disease XV (2); glycogen storage disease IX (3); liver glycogen storage disease (1); muscle glycogen storage disease (1); glycogen storage disease XI (1); glycogen storage disease XII (1); glycogen storage disease XIII (1); congenital disorder of glycosylation It (1); glycogen storage disease I (2); lethal congenital glycogen storage disease of heart (3); glycogen storage disease VII (2); glycogen storage disease V (2); glycogen storage disease III (1); glycogen storage disease IV (1); glycogen storage disease II (2); glycogen storage disease VI (1)
